Regulator (lncRNA or gene): LINC00525 (long independently transcribed non-coding RNA 525)
Species: Homo sapiens
Database: LncTarD

Positively regulated targets (1):
- HMGB1 (high mobility group box 1): Chordoma, ceRNA(miR-505-3p), cell proliferation(+);cell migration(+);cell invasion(+);apoptosis process(-); PMID 32982292

Negatively regulated targets (1):
- miR-338-3p: Malignant glioma, cell proliferation(+);cell migration(+);cell invasion(+); PMID 32857271
